rpsa
Homo sapiens, Harmonizome dataset GeneRIF Biological Term Annotations

ribosomal protein SA. Laminins, a family of extracellular matrix glycoproteins, are the major noncollagenous constituent of basement membranes. They have been implicated in a wide variety of biological processes including cell adhesion, differentiation, migration, signaling, neurite outgrowth and metastasis. Many of the effects of laminin are mediated through interactions with cell surface receptors. These receptors include members of the integrin family, as well as non-integrin laminin-binding proteins. This gene encodes a high-affinity, non-integrin family, laminin receptor 1. This receptor has been variously called 67 kD laminin receptor, 37 kD laminin receptor precursor (37LRP) and p40 ribosome-associated protein. The amino acid sequence of laminin receptor 1 is highly conserved through evolution, suggesting a key biological function. It has been observed that the level of the laminin receptor transcript is higher in colon carcinoma tissue and lung cancer cell line than their normal counterparts. Also, there is a correlation between the upregulation of this polypeptide in cancer cells and their invasive and metastatic phenotype. Multiple copies of this gene exist, however, most of them are pseudogenes thought to have arisen from retropositional events. Two alternatively spliced transcript variants encoding the same protein have been found for this gene. [provided by RefSeq, Jul 2008] (NCBI Entrez Gene Database, 3921)

Set type: biological term
Association: gene-biological term associations from literature-supported statements describing functions of genes
Measurement: association by literature curation

Genes (3):
- KRT18 (keratin 18)
- KRT8 (keratin 8)
- RPSA (ribosomal protein SA)
